# intracellular steroid hormone receptor signaling pathway

Organism: Homo sapiens
Source: miEAA, miRPathDB GO Biological process mature

microRNAs (24):
hsa-miR-155-5p hsa-miR-34a-3p hsa-miR-21-5p hsa-miR-92a-3p hsa-miR-23a-3p hsa-miR-744-5p hsa-miR-130b-3p hsa-miR-361-5p hsa-miR-203a-3p hsa-miR-524-5p hsa-miR-205-5p hsa-miR-2277-5p hsa-miR-22-3p hsa-miR-30c-5p hsa-miR-34a-5p hsa-miR-101-3p hsa-miR-181a-5p hsa-miR-675-5p hsa-miR-27a-3p hsa-miR-33a-5p hsa-miR-9-5p hsa-miR-4256 hsa-miR-484 hsa-miR-221-3p
